Organism: Mus musculus
Source: UniBind robust binding sites (part 1 of 2)
Method: ChIP-seq peaks with a well-placed motif match, within 1000 bases of a transcription start site; from most of the collection's experiments

Genes with a site, most supported first (2932):
Tnfaip3, Zbtb24, Cd164, Bloc1s1, Ube2b, Gm12204, Zfp207, Mrpl27, Eme1, Cep95, Ddx5, Ppm1a, Rad51b, Zfyve26, Atg10, Osgep, Apex1, Pip4p1, Hapstr1, Rcan1, Clcn7, Mrpl2, Klc4, Rab5a, Sgo1,
Chaf1a, Rmc1, Epg5, Cpt1a, B3gat3, Fen1, Tmem258, Egfl7, Gm20532, Gba1, Pip5k1a, Lamtor5, Tzmp1, Topors, Ppcs, Zmynd12, Mrps18c, Helq, Gm43511, Nudt9, Gm43545, Epo, Gnb2, Bax, Tnpo2,
Psme3ip1, Rspry1, Vac14, Aars1, Ilf3, Qtrt1, Gm16853, Gla, Hnrnph2, Imp4, Vma22, Armc9, Glrx2, Sgta, Eef2, Rab21, ENSMUSG00000112301, Nudcd3, A730071L15Rik, Hbq1b, Rufy1, Slc36a1, B9d1, ENSMUSG00000060808, Mlx,
Tmc6, Rnf213, Asxl2, 1110002L01Rik, Pak1ip1, A730081D07Rik, Rab24, Ktn1, Laptm4b, Gcat, Eif4b, Slc61a1, Hoxc5, Marf1, Mir484, Eif4g1, Hspbap1, Gm7072, Crebrf, Ralbp1, Gm49871, ENSMUSG00000117335, Ammecr1l, Pcdhb22, Dctn4,
Kat5, Ms4a10, Ric1, A930007I19Rik, Dpp7, Dpm2, Hoxd11, Commd9, Gpr176, Vps16, Pced1a, Cds2, Ctsa, Neurl2, Gm26040, Mfsd1, Pde4dip, ENSMUSG00000106024, Zfp292, Ubap2, Faf1, Zmym6, Mpv17, Zfp512, ENSMUSG00000106950,
Wdr19, Commd8, Rchy1, Thap6, Vps33a, Orai2, Gm42791, 5930430L01Rik, Mcm2, Sumf1, Efcab12, Washc2, 9530062K07Rik, Marchf8, Gm44957, Snrpa, Actmap, Spred3, Tmem147, Tmem147os, Lamtor1, Tomt, Spns1, Zfp747, Stx4a,
Gm45592, Lamp1, Calr, ENSMUSG00000087685, Fanca, ENSMUSG00000110498, Prkcsh, Odad3, Anln, Cep162, Cep63, Anapc13, Lztfl1, Ly96, Gm16894, Cnppd1, Retreg2, Mff, ENSMUSG00000097564, Hdac4, Septin2, Hdlbp, Sept2, Ubxn4, Plekha6,
Zbed6, Zc3h11a, ENSMUSG00000097448, Arpc5, Rgl1, Dhx9, Stx6, Prrc2c, D730003I15Rik, Nek2, Gm38037, Phactr2, Tbpl1, LOC139637970, Ranbp2, Micu1, Supv3l1, 4930507D05Rik, Vps26a, Ccar1, Ctnna3, Hacl2, Pias4, Dohh, Zfp938,
Tdg, Mir7688, Tmem19, Rxylt1, Gm47972, Cdk4, Mbd6, ENSMUSG00000092593, Cnpy2, Morc2a, Tug1, Tcn2, Rad50, Flcn, ENSMUSG00000087249, Top3a, Smcr8, Shmt1, Aldh3a2, Wdr81, AA465934, Cltc, B230206L02Rik, Hoxb7, Tbkbp1,
Rpl19, Eif1, Naglu, Hdac5, Mir8101, Grn, Plekhm1, Acox1, Ten1, Srp68, Gaa, Sgsh, Slc26a11, Kidins220, ENSMUSG00000113774, Etv1, Klhl28, Togaram1, Aldh6a1, Lin52, Gtf2a1, Vps41, Dtnbp1, Ptpdc1, ENSMUSG00000102282,
Ctsl, Cdk20, ENSMUSG00000113696, Zfp455, Zfp729b, Zfp729a, ENSMUSG00000114923, Zfp738, ENSMUSG00000114634, Gm11100, Il3ra, Vdac2, Ogdhl, Gmfb, Supt16, ENSMUSG00000097533, Lats2, Gm49361, Spryd7, Rnaseh2b, Ctsb, Utp23, Washc5, Nsmce2, Gm29517,
Atf4, Xpnpep3, St13, Nup50, C230037L18Rik, Dazap2, ENSMUSG00000097093, Glyr1, Ubn1, Nagpa, Alg1, Rrn3, Dynlt2b, Tnk2, Naa50, Atp6v1a, Atg3, Slc35a5, Runx1, Serac1, Gtf2h5, Igf2r, ENSMUSG00000089525, Zfp820, Amdhd2,
Atp6v0c, Tbc1d24, Tsr3, Gnptg, Gm50025, Stub1, Atp6v0e, Pim1, Zfp871, ENSMUSG00000091968, Dnph1, Ptprs, Alkbh7, Gm50020, Thumpd2, Lrpprc, Fshr, Epc1, Mir1893, Gm28529, Slc25a46, ENSMUSG00000092124, Fam13b, LOC132660285, Arl2,
Taf6l, 1110059E24Rik, Abhd17b, Kif20b, Hps1, Gm16244, Lzts2, Smndc1, ENSMUSG00000117768, Eif3a, Rpp38, Uap1l1, Coq4, Trub2, Set, Tbc1d13, Crat, Ptpa, Fubp3, Mrrf, Rbm18, Scn2a, Dlx2, Lnpk, ENSMUSG00000087205,
Hoxd10, Haglr, Selenoh, Chac1, Sord, Kat14, Pet117, Cnbd2, Scand1, Dhx35, Oser1, ENSMUSG00000099632, Arfgef2, Rtf2, LOC118568483, Snx16, Hps3, Sec62, ENSMUSG00000097786, Mccc1, Mccc1os, Tmem144, 1700113A16Rik, Glmp, Pmf1,
Pbxip1, Ube2q1, 4632404H12Rik, Ltap1, Ubap2l, Gm53012, Prpf3, Gm26594, Camk2d, Ank2, Rpl34, Gm42997, Gm43428, Eif4e, Mir1956, Gem, Trmo, Tex10, Snx30, Kdm4c, ENSMUSG00000085482, Coa7, Urod, Hectd3, Ebna1bp2,
Cfap57, Ppt1, Rragc, Gm12905, ENSMUSG00000080615, Dnajc8, Gpatch3, Stmn1, ENSMUSG00000092812, Hmgcl, Zbtb40, Dnajc16, Ube4b, Napepld, Slc35f6, Mir5625, Med28, Tlr6, Gm33167, Cenpc1, ENSMUSG00000106282, Mob1b, Btbd8, Idua, Lhfpl7,
Git2, 2210016L21Rik, Spring1, Rnft2, Rbm19, Aldh2, Gm42879, Cfap251, Tmed2, Fis1, Trip6, Pop7, 9130604C24Rik, Cyth3, Atp6v1f, Ahcyl2, Lncpint, Slc35b4, Slc37a3, Gm15050, St3gal5, Gm26811, Gm23234, Cops7a, ENSMUSG00000065765,
Sae1, Fbl, ENSMUSG00000109015, Dyrk1b, Zfp507, E130304I02Rik, Gtf2h1, Hps5, Picalm, 2310010J17Rik, Tmem126b, Uvrag, Gm45185, Tpp1, Gga2, Ctsd, Mcoln1, Irs2, Rab20, ENSMUSG00000096957, Gm33326, Defb37, Pcm1, Ifi30, ENSMUSG00000110575,
Hmox1, ENSMUSG00000003812, Hook2, Dhps, Mt1, Slc38a7, Atp6v0d1, ENSMUSG00000104168, Pard6a, Acd, Nfatc3, 6430548M08Rik, Map1lc3b, Cyba, Cep57, Fdx2, Gm49373, Abcg4, Vps11, Poglut3, Cul5, Gm16124, Commd4, Parp3, Rrp9,
Ip6k1, 4930535L15Rik, Pdcd6ip, Glb1, Tmppe, Gorasp1, Ttc21a, Fmr1, ENSMUSG00000098736, Vma21, Dxz4, Chic1, Armcx6, Atp6v1h, Lmbrd1, Tmem131, Ccdc150, Cyp27a1, Neu2, Gm15427, Ralb, Dbi, 3110009E18Rik, Pfkfb2, Gm29427,
Nav1, Sde2, Aida, Brox, Rab3gap2, Gm38155, Akap12, Rmnd1, Dcph1, Abracl, Mfsd4b3-ps, ENSMUSG00000085666, Nrbf2, Fam174c, Zfr2, Gm4924, Cry1, Fbxo7, ENSMUSG00000097692, Socs2, 5730420D15Rik, Trhde, Gm50454, Cs, Cd63,
4921536K21Rik, Dusp18, Urgcp, Ube2d-ps, ENSMUSG00000084280, Zpbp, Ppp3r1, Zfp62, Tom1l2, Drc3, Natd1, Ubb, ENSMUSG00000087120, Aloxe3, Gm21988, Rnasek, Rpa1, Smyd4, Wsb1, Nme1, Nme1-nme2, Acsf2, Pnpo, Pcgf2, Snora21,
Rpl23, Mien1, Gm12352, Mir7116, Dusp3, Cfap97d1, Eftud2, Dnaaf19, Wbp2, Mafg, Aspscr1, Pum2, Gm36495, ENSMUSG00000112487, Max, Numb, Acyp1, Zc2hc1c, Tmed10, Gm47819, Gm32296, Cipc, 4930474N09Rik, Btbd7, Net1,
Gm2544, ENSMUSG00000097375, Spin1, Mxd3, Zfp367, Tppp, Rfesd, Gm34585, Tnpo1, Depdc1b, ENSMUSG00000090358, ENSMUSG00000114962, Zswim8, Comtd1, A430057M04Rik, Slmap, Dennd6a, Gm49130, Rcbtb1, Dleu2, ENSMUSG00000102151, ENSMUSG00000098365, Akap11, Rimoc1, Gm2093,
Gm49224, Gm36617, Phf20l1, ENSMUSG00000115693, Zc3h3, Mroh1, Gpt, Lrrc24, Foxred2, C1qtnf6, Maff, Gm23220, Gm49173, Hoxc13, Mgrn1, Pmm2, Tmem186, Snn, Klhl24, Atp13a3, Plcxd2, Cep97, Hunk, Pdcd2, Zfp995,
Zfp947, Hagh, Fahd1, Cuta, Ggnbp1, Ccdc167, ENSMUSG00000117434, ENSMUSG00000088406, Ndufa7, Rps28, Mydgf, Lonp1, Gtf2f1, ENSMUSG00000109739, Khsrp, Ankrd12, Washc1, Gm49932, Dlgap1, Myl12a, Gm49909, Ttc7, 4833418N02Rik, Arhgap12, Osbpl1a,
Trappc8, Mapre2, ENSMUSG00000086287, Ankhd1, Gm19466, Gm4221, Pcyox1l, Sec11c, Tmem134, Aip, Rad9a, Gm30082, Snx32, Scyl1, Naa40, Polr2g, Patl1, Prune2, ENSMUSG00000118047, Sgms1, Sgms1os1, Rnls, Blnk, Mms19, Ubtd1,
Hoga1, Cuedc2, Cnnm2, Smc3, Gm50402, ENSMUSG00000087355, Ankrd16, Fbh1, Stam, Stamos, Mllt10, Commd3, Odf2, Nup188, Dolk, ENSMUSG00000086904, Wdsub1, Ttc21b, Metap1d, Hoxd9, Gm28793, D930015M05Rik, Gm13792, Caprin1, Prrg4,
Ppp1r14d, Slc20a1, Gm56350, E2f1, Phf20, Phc3, Pik3ca, Intu, Rsrc1, Scamp3, Il6ra, Gm42809, Ciart, Bcas2, Gm42514, Gimd1, Msh4, Depdc1a, Rab2a, Nbn, Nfx1, Clta, 0610043K17Rik, Hivep3, Rlf,
Thrap3, Rbbp4, Zbtb8os, Cfap74, Slc5a6, Atraid, Rfc1, Gm43499, Exoc1, Gm43269, P2rx4, Ddx55, Srrm3, Vgf, Brat1, Ap5z1, Vps50, Slc25a13, Smim30, 1110019D14Rik, 8030453O22Rik, Hoxa5, Kbtbd2, ENSMUSG00000108080, Immt,
Gm44771, Nagk, Zxdc, Arl8b, Hnrnpf, Gm43863, Nop2, Gapdh, Gabarapl1, ENSMUSG00000097675, Atf7ip, Gm44140, Napa, Trappc6a, Bloc1s3, Relb, 1700020L13Rik, Wdr62, Psenen, U2af1l4, Gm49396, Akt1s1, Tbc1d17, Mir707, Rpl13a,
Sphk2, Rpl18, Gm44643, Vps35l, ENSMUSG00000108979, ENSMUSG00000053081, Usp31, Zfp764, Sec23ip, Gm44672, Tacc2, Gm20786, Rab11fip1, Trmt9b, Tmem192, Gm45242, Rab3a, Ddx39a, Get3, Mt2, Agt, Map10, Gm47616, ENSMUSG00000111097, Cox5a,
Gm47271, Hexa, Rplp1, U2surp, Gm28424, Nmnat3, Gm29154, Dusp7, Rbm15b, Gnai2, Gpx1, Gm37401, Gm42494, Xylb, Ccdc22, Gm36995, Usp9x, Ddx3x, Kdm6a, Ercc6l, Magt1, Tceal8, Lactb2, Bag2, Gm37127,
Fam178b, Lonrf2, Tmeff2, Nabp1, Gm31812, Gm37863, Gm36955, Tmem237, Gm11599, Ccnyl1, 2810408I11Rik, Pikfyve, Idh1, Gm16236, Atic, Cul3, ENSMUSG00000100744, Nucleolin, ENSMUSG00000073627, Efhd1os, Gigyf2, Trpm8, Gbx2, Mlph, Rab17,
Dtymk, Ccdc93, Pigr, Gm22609, Gm8618, Gm37333, ENSMUSG00000097113, ENSMUSG00000099808, Cfhr1, Gm37777, Gm38238, Gm38009, C230024C17Rik, Rnasel, Tor1aip2, Tex50, ENSMUSG00000089353, Creg1, Tada1, Hsd17b7, 3110045C21Rik, Gm37502, Gm37097, Igsf8, Cfap45,
Degs1, Hlx, ENSMUSG00000094131, ENSMUSG00000111165, Txlnb, Gm5420, Vnn1, Stx7, Gm48334, Rsph4a, ENSMUSG00000111055, ENSMUSG00000111665, Afg1l, Ostm1, ENSMUSG00000111377, Gm48077, Dna2, Gm31763, Reep3, Gm49454, Gm40685, ENSMUSG00000112168, Rab36, Gstt2, Cstb,
Pdxk, Shc2, Gm47163, Bsg, Gm25794, Ptbp1, E130317F20Rik, Atp8b3, Mknk2, Map2k2, Sirt6, Aldh1l2, Washc4, ENSMUSG00000117008, ENSMUSG00000112082, Gm34983, Slc6a15, Gm23105, Osbpl8, Nap1l1, Grip1os2, Grip1os1, Gns, Ppm1h, Mir8104,
Ddit3, ENSMUSG00000092384, LOC139637967, Stat6, Rps26, Or6c33, Mir6372, Gm24850, Hbq1a, Irgm1, Rmnd5b, Hspa4, Aff4, Mir7671, ENSMUSG00000086460, Faxdc2, Pemt, Sack1g, Zfp286, Ndel1, Gabarap, Dvl2, Gm23226, ENSMUSG00000084224, Pipox,
Rpl23a, ENSMUSG00000085941, ENSMUSG00000081342, Hnf1b, Synrg, Aatf, Usp32, Med13, Utp18, Mbtd1, Rsad1, Slc35b1, Gm29477, Hoxb5os, Hoxb4, Hoxb3, Hoxb3os, Mrpl45, B230217C12Rik, Nr1d1, Rara, Nbr1, Asb16, Kansl1, Tanc2,
Ace, Snord104, Gm22711, ENSMUSG00000105884, Gm11712, Gna13, Gm11696, Abca8b, Dnai2, Mfsd11, Srsf2, ENSMUSG00000054418, Tmc8, Rbfox3, 0610009L18Rik, Actg1, Ogfod3, Hexd, Rab10os, Laptm4a, E2f6, Hbp1, Ifrd1, Gm7008, Mir1938,
Gm47431, Akap6, ENSMUSG00000113179, Prpf39, Lrrc9, Slc38a6, Esr2, Rab15, Mlh3, Esrrb, n-R5s65, Gm47138, Atxn3, Lgmn, ENSMUSG00000055271, Gskip, Gm19554, ENSMUSG00000097847, ENSMUSG00000112940, Gm15996, Klf6, Actn2, Gm18262, Gm18065, Mir1983,
1700018A04Rik, Gm22126, Gm47730, Rreb1, Gm33195, Gm5083, Rnf44, Nsd1, 4930528D03Rik, Fbp2, Gm47513, Zfp459, ENSMUSG00000052909, Fastkd3, Mtrr, Mrpl36, 9330111N05Rik, Cetn3, ENSMUSG00000097793, Ccnh, Iqgap2, Gm54655, Srek1, Cwc27, Srek1ip1,
Mtrex, Dhx29, Gm47464, Nnt, ENSMUSG00000116207, ENSMUSG00000114369, Sfmbt1, Pbrm1, Gnl3, Prxl2a, 4930527F14Rik, Gm41144, Gm35166, Atg14, Sdr39u1, Shisa2, Ints6, Elf1, Diaph3, Klf12, Dock9, Spef2, Mtdh, Rpl30, ENSMUSG00000115685,
ENSMUSG00000115127, Gm8705, Azin1, Gm49077, Atp6v1c1, Slc25a32, Dcaf13, ENSMUSG00000115339, Derl1, ENSMUSG00000098308, Cyrib, Gfus, ENSMUSG00000115920, ENSMUSG00000115854, ENSMUSG00000116125, ENSMUSG00000088357, Cpt1b, Arsa, Rhebl1, ENSMUSG00000115983, Espl1, Gm49479, Gm49480, Map3k12, Hoxc11,
Copz1, ENSMUSG00000095834, Dnaja3, Mapk1, Gm49684, Dnajb11, Tbccd1, Bcl6, Gm37419, AV205837, Gm46560, Dlg1, Slc51a, Rubcn, Eaf2, Golgb1, Gm49599, Gsk3b, Gm49737, Gm49735, Drd3, Rmp64, Abhd10, Gm21816, Map3k7cl,
Krtap6-2, ENSMUSG00000097768, Itgb2l, Tdgf1-ps2, Gm5091, Zfp994, Zfp944, Zfp758, Zfp946, Rps2, Snora64, Snora78, ENSMUSG00000090101, Fkbp5, ENSMUSG00000117592, ENSMUSG00000118382, ENSMUSG00000118119, Wdr4, Gm50103, Gm38099, Hnrnpm, Ddx39b, ENSMUSG00000117011, Zfp318, Taf8,
Gm25201, Lrfn2, Tbc1d5, Micos13, Crb3, Rab31, Ypel5, Gm50034, Map4k3, ENSMUSG00000054957, Kif5b, ENSMUSG00000117519, Mpp7, Mir1b, ENSMUSG00000095438, Mir1a-2, Gm6378, Apc, Matr3, ENSMUSG00000104225, Pcdhga1, Gm37118, ENSMUSG00000103081, Ticam2, Cep120,
ENSMUSG00000093026, Mir378a, Seh1l, Gm26910, ENSMUSG00000117891, Mir7219, ENSMUSG00000076941, ENSMUSG00000076229, ENSMUSG00000117754, Smad7, Atp5f1a, Haus1, ENSMUSG00000087838, Gm50209, Ctdp1, Gm2176, Mir6988, Prdx5, Trmt112, Gm50232, Spindoc, ENSMUSG00000099923, Ubxn1, Eef1g, Fth1,
Fads1, ENSMUSG00000086213, Gm50243, C330002G04Rik, 2410080I02Rik, Slc1a1, Lipo3, ENSMUSG00000118513, Ppp1r3c, Gm8717, Avpi1, ENSMUSG00000118236, Scd3, Neurl1a, Gsto1, Gucy2g, Cacul1, ENSMUSG00000092655, Dhtkd1, ENSMUSG00000075534, Armc3, Sohlh1, Tsc1, Phyhd1, Ttll11,
Rc3h2, Nr6a1, Mir181a-2, Mir181b-2, Orc4, Mbd5, Gm13491, Gm13572, Hnrnpa3, Gm24574, Neurod1, Gm13685, Fam171b, Ube2l6, Or4c123, Dgkz, ENSMUSG00000076234, Gm13875, Bdnf, Gm20638, Or4f47, Slc12a6, Gm26505, Mapda, Serf2,
Terb2, Patl2, Trpm7, Adissp, ENSMUSG00000087405, ENSMUSG00000086250, Tbc1d20, Gm14156, Defb19, Mcts2, Gm14276, Dsn1, Gm11454, Stk4, Pltp, ENSMUSG00000093160, Bmp7, Vapb, Ythdf1, Zfp704, Tbl1xr1, Eif5a2, 1700112D23Rik, Mfn1, Bbs7,
Gm6069, ENSMUSG00000074603, ENSMUSG00000105481, 4931440P22Rik, Gm22073, Gatb, ENSMUSG00000085527, Gm24472, Fcrl1, Slc25a44, Msto1, Clk2, Gm8969, BC021767, Mir8099-1, Bnipl, Rnf115, Polr3c, Gm43467, Lrig2, ENSMUSG00000105659, Ddx20, Gm43568, Aimp1, Tbck,
H2az1, ENSMUSG00000105676, 4930482G09Rik, Wls, ENSMUSG00000055216, Fsbp, Gm11885, ENSMUSG00000107859, Gm11922, Galt, ENSMUSG00000085351, Or2k2, Slc31a2, Bspry, Atp6v1g1, Megf9, Plin2, Hook1, 9530080O11Rik, Cyp2j6, Sgip1, Cc2d1b, Gm12743, Atp6v0b, 1700125G02Rik,
ENSMUSG00000087470, Khdrbs1, Tmem222, Hmgn2, Lin28a, Rcan3, ENSMUSG00000066178, Mul1, Pla2g2e, Gm21969, Crocc, Zfp933, Mthfr, Clcn6, Agtrap, Plekhg5, Acot7, A430005L14Rik, Prxl2b, Sdf4, B3galt6, 5031425E22Rik, Gm55895, 1700096K18Rik, Insig1,
Khk, Jakmip1, Gm1043, Cpeb2, Gm16015, 1700126H18Rik, Gm43343, Pdcl2, 4930432L08Rik, Spmap2l, Gm43172, Ccng2, Klhl8, ENSMUSG00000097877, 1700028K03Rik, Plcxd1, Chek2, Hscb, Crybb3, ENSMUSG00000104576, Selplg, Ung, Sppl3, Mir7029, Slc8b1,
ENSMUSG00000105795, Ogfod2, ENSMUSG00000085433, Sbno1, ENSMUSG00000099144, Tmem132b, Tmem248, Gm6598, Gm28616, Gtf2ird2, Gtf2ird1, Gm42882, Mettl27, 9030607J07Rik, Wbscr25, Fkbp6, ENSMUSG00000092402, Gm43012, ENSMUSG00000106237, Gpc2, Stag3, Gm43720, Pdgfa, Eif3b, Ocm,
ENSMUSG00000057157, ENSMUSG00000107037, Mtus2, ENSMUSG00000106899, Gm15409, ENSMUSG00000108207, ENSMUSG00000104030, Gm43800, Chchd3, Stmp1, Gpnmb, Igf2bp3, Skap2, Gm44077, Hoxa1, Hotairm1, ENSMUSG00000098537, Hoxa7, Hoxa9, Adcyap1r1, Vmn1r39, Gm36816, Pcbp1, 1600020E01Rik, Rab7,
Tpra1, 4930512J16Rik, Bhlhe40, 0610040F04Rik, Ninj2, ENSMUSG00000093023, Gm44227, 1700063H04Rik, Slc2a3, Gm24175, Gm44259, Foxm1, Rhno1, Gpr19, Lockd, Slc15a5, Gm44312, Gm43909, Zscan18, ENSMUSG00000110320, Selenow, Zfp541, Zc3h4, Dact3, 9330104G04Rik

Transcription factor: Tfe3 (transcription factor E3)
